GPR162 (Homo sapiens): relations recorded in MSigDB transcription factor motif sets

GPR162 has its expression controlled by ATF3; EGR1; EGR2; EGR3; ELF2; ESRRA; ETS2; GTF2A1; GTF2A2; IRF7; JUN; MAZ; MYOD1; MYOG; PAX4; PTF1A; REPIN1; RFX1; SPI1; SRF; TCF12; TCF3; TFAP4; UBP1; YY1.